Compounds and their targets, DrugCentral
Organism: Rattus norvegicus
Each line gives the genes, then the name.

Jak3 (pIC50 5.92; kinase) -> tofacitinib
Kcnc2 (blocker; pIC50 4.6; ion channel) -> fampridine
Kcnd2 (pIC50 5.66; ion channel); Kcnt1 (blocker; pIC50 4; ion channel); Scn5a (blocker; pIC50 5; ion channel) -> quinidine
Kcnd2 (pIC50 5; ion channel) -> flecainide
Kcnd3 (blocker; pIC50 4.7; ion channel) -> sibutramine
Kcnn2 (activator; pEC50 4.89; ion channel) -> riluzole
Kcnn3 (pKi 5.23; ion channel) -> atracurium
Kcnn3 (pKi 6.85; ion channel); Kcnn2 (blocker; pIC50 6.8; ion channel) -> dequalinium
Kcnq3 (inhibitor; pIC50 5.4; ion channel) -> linopirdine
Kcnt1 (gating inhibitor; pIC50 6; ion channel) -> bepridil
Klrb1a (pIC50 5.7; unclassified) -> N-Acetylglucosamine
Lct (pIC50 4.14; enzyme); Glb1 (pIC50 4.62; enzyme) -> migalastat
Lipe (pIC50 5.49; enzyme) -> oxybenzone
Lipe (pIC50 5.92; enzyme); Ptgs2 (pIC50 7.22; enzyme); Ptgs1 (pIC50 7.22; enzyme) -> naproxen
Lipe (pIC50 5.96; enzyme) -> benzyl benzoate
Lnpep (pKi 7.7; enzyme); Rnpep (pKi 7.85; enzyme); Anpep (pIC50 4.71; enzyme) -> ubenimex
Maoa (pIC50 5.05; enzyme) -> sitosterol
Maoa (pKi 6.42; enzyme) -> toloxatone
Maob (pIC50 4.77; enzyme) -> linezolid
Maob (pIC50 4.92; enzyme); Maoa (pIC50 4.39; enzyme) -> coumarin
Maob (pIC50 5.12; enzyme); Maoa (pIC50 5.3; enzyme) -> iproniazid
Maob (pIC50 7.12; enzyme); Maoa (pIC50 7.52; enzyme) -> phenelzine
Maob (pIC50 8.36; enzyme); Maoa (pIC50 6.39; enzyme) -> rasagiline
Maob (pKi 5.47; enzyme); Maoa (pKi 5.07; enzyme); Aldh2 (pIC50 5.25; enzyme) -> pargyline
Maob (pKi 5.54; enzyme) -> zonisamide
Maob (pKi 5.83; enzyme); Maoa (pKi 4.86; enzyme); Nisch (pKi 8.89; unclassified) -> metizoline
Maob (pKi 5.87; enzyme); Maoa (pKi 4.98; enzyme) -> selegiline
Maob (pKi 5.97; enzyme); Maoa (pKi 8.3; enzyme) -> moclobemide
Mme (pIC50 8.1; enzyme) -> omapatrilat
Mme (pIC50 8.32; enzyme) -> racecadotril
Nisch (pKi 7.95; unclassified) -> rilmenidine
Nos1 (pIC50 5.554; enzyme); Kcnn2 (activator; pEC50 4.1; ion channel) -> chlorzoxazone
Npc1l1 (pKi 6.7; unclassified) -> ezetimibe
Npr1 (pEC50 9; enzyme) -> carperitide
Nr3c1 (pEC50 9.12; transcription factor) -> fluticasone propionate
Nr3c1 (pIC50 8.28; transcription factor) -> betamethasone dipropionate
Nr3c2 (pIC50 7.37; transcription factor) -> aldosterone
Nr3c2 (pIC50 7.4; transcription factor) -> eplerenone
Ntsr2 (pKi 7.48; gpcr) -> levocabastine
Odc1 (pKi 4.41; enzyme) -> eflornithine
